Organism: Homo sapiens
Source: DSigDB
Evidence: ChEMBL activity

Targets (6):
- ALDH1A1 (aldehyde dehydrogenase 1 family member A1): Potency 14125.4 nM
- CFL1 (cofilin 1)
- EHMT2 (euchromatic histone lysine methyltransferase 2): Potency 8912.5 nM
- PSMB1 (proteasome 20S subunit beta 1)
- PSMB2 (proteasome 20S subunit beta 2)
- PSMB5 (proteasome 20S subunit beta 5)

Compound: MG-132
